Organism: Homo sapiens
Source: Harmonizome dataset Roadmap Epigenomics Histone Modification Site Profiles
Set type: histone modification site profile
Association: gene-histone modification site profile associations by modification of histone near gene in cell or tissue
Measurement: histone DNA-binding by ChIP-seq

Genes (142):
ANXA2R SNORD116-8 LRRC3B PCDHB3 GPR6 PDZD4 CACNG4 ZSCAN12P1 CDA GHSR DGKK DRD5 DCAF12L1 TEX14 CDC27 FERD3L ZNF735 NTN3 TBX4 OR10H3 SYCP1 RASGEF1A RAET1L OR2L13 MIR3663
CFAP144P1 LOC100130700 SNX16 CSTF2 GPR25 PCDHA10 PIGA PIEZO2 UCP1 DEFB119 LRG1 MAP7D2 ROCK1P1 COL4A4 TMEM59L GPR101 SLC10A4 UBE2QL1 OR4K17 BCOR PCDHA1 FAM135B NSDHL LYPD5 EMD
POMC LOC100631378 ZNF41 PRSS3 TMEFF2 BARX1 PRR23C ZIC3 MTRNR2L1 HTR2C TDRD5 AMER2 DNAAF3 TLX2 OGT TBX20 MIR523 ABCC8 CNPY1 FOXD3 C1QL4 SFRP2 DPP6 SLC32A1 GJD2
WNT6 COL2A1 SCRT1 SOX17 BGN EVX2 ADGRE1 SUB1 COL4A3 TRPC5 FHL1 HTR1A PPP1R2C LOC100129520 LONRF3 CORO2B HYDIN ADAMTS20 GABRQ OR9G1 PCP4L1 KLK1 ACHE NEFH UNC13A
SIX3 ZNF671 LHX1 EGR4 TARM1 NEUROD1 MIR127 PYDC1 KLHL35 SNURF GAD1 ACOXL SPATA31H1 RTL4 SLC25A5-AS1 LOC441601 SLITRK2 CRH PAPOLB ZNF264 CYYR1 MEIS2 AMN XAGE5 PASD1
FAM47B TLX1 RPA2 OR9G9 SLC46A2 HOXD12 PENK YIPF6 CDX4 ZNF528 GRHL2 EMX2OS KCNG2 LOC100132215 SHOX2 MIR9-1 FAAH

Gene list: H3K9me3_Rectal Smooth Muscle
